ZNF92 (zinc finger protein 92)
Homo sapiens, ChEA3 tissue library, breast

Content: genes co-expressed with the factor in samples of this tissue

Co-expressed genes (300):
ZNF680, ZNF107, ZNF24, ZNF138, MAP3K1, ZBTB41, MBTD1, ZNF254, NSD3, PLPBP, PDIK1L, TM2D2, NLK, EXOC6, ERLIN2, SUB1, RABEP1, PLPP5, DDX5, MARCHF7, ZNF664, ZNF322, MIER3, RERG, MATR3,
KNTC1, TMED2, CAPS, VAV3, SP3, PCMTD2, GPBP1, CADPS2, GLRA3, TOB1, ELMOD2, ZNF84, SF3B1, ETNK1, STAM2, PLEKHF2, NDUFA11, TAOK1, CERS6, AFTPH, KIAA0232, TXNDC16, MYB, INSR, RNFT1,
CCNT2, NRIP1, VMAC, SNX4, SPOPL, NUFIP2, PGGT1B, BMI1, HECTD2, MAGED2, DNALI1, MAP3K2, ZBTB1, CRNKL1, ZNF184, ZNF260, RELCH, FUBP1, ZFX, BRF2, SUCO, HOOK1, ERI2, ZNF681, RALGAPA1,
ZMYM4, AKR7A3, SRP9, POLI, NUDT12, ELOVL5, LRBA, AQR, DLG3, DNAJB14, ST8SIA6, GPR160, CUL3, TSPAN13, PPP2R5A, RALGPS2, RAB6C, DDHD2, BLTP3B, ESR1, XBP1, AP1AR, HACD3, UTP18, TRPS1,
WAPL, SLC30A9, MIB1, SCAF8, ELP2, RSRC2, DYRK1A, TIA1, BLTP2, PCDH20, FRS2, AGR2, FAAH2, RAB11FIP1, PPP4R3B, LPGAT1, TENT2, ZCCHC8, HEATR5B, LTN1, TBL1XR1, ATG16L1, SLC39A11, FGF4, ZFP62,
DMXL1, ZNF678, ZBTB6, MAP4K3, CREB1, RANBP3, TRAPPC11, ZNF91, BCLAF1, ZNF703, MTNAP1, ZNF33A, MEGF9, TRIM60P18, ZNF140, VCPIP1, CPSF6, ZMYND11, TRAPPC8, EDEM3, ETAA1, TMEM87B, MYEF2, GNA13, PPM1A,
TTC39A, UBA5, ZDHHC21, CASD1, STRBP, AFF3, HDHD2, UBXN2B, MS4A14, ATOSA, TMEM62, YTHDF3, HLTF, ASH2L, MGAT4A, ZNF518A, ZFYVE16, NT5DC1, TOPBP1, ARID2, TMTC4, NBPF6, PEX1, ABCA5, AGR3,
CTDSPL2, DDX17, CYB5AP5, FAM8A1, ZNF12, CAND1, TBC1D9, KDM6A, ARL5A, ZC3H11A, ARFGEF2, ARFGEF1, NEBL, GPD2, ZNF627, RANBP6, TADA1, LYPLA1, TMEM26, DHX40, EFCAB7, CIPC, RBBP4, ATF2, RANBP2,
RBAK, ATP6V1G1, FOXA1, SMARCAD1, KLHDC2, SLC39A6, ARFIP1, SNX14, NEK11, GABPA, DENND2D, AGGF1, ZBTB10, PDS5A, NHLRC3, ZNRF2, FEM1B, ZNF443, HAPSTR1, FNIP1, TRIM36, ZNF420, MCCC2, TSNAX, DNAJC12,
PDZK1, ZNF148, LMBRD2, USPL1, PUM2, FNBP1L, RHOT1, CTPS2, ZNF43, ZNF552, SMARCA5, CCDC117, ZNF644, HNRNPU, PRPF39, IDE, PRKAR1A, ZMYM2, PBX1, TASOR, CCDC121, CD164, SENP6, POF1B, DCTN4,
FPGT, ACAP2, SP1, VPS13C, ZNF484, ZNF525, TAF9B, SCYL2, SHLD2, CLTC, PTBP3, RPRD1A, RP11-328P23.3, SPICE1, SNX13, ZNF845, ZNF776, C2CD5, AAGAB, SUPT20H, ARL6IP1, USP3, ZNF189, IL6ST, SPG11,
STAG1, LONP2, CNTNAP2, TOP2B, NBN, ARFGEF3, ATP8B1, ATAD2B, ZNF510, COMMD3, PHF3, SIAH2, SS18, PAXBP1, RBM27, SPAST, SCAMP1, PBX3, CDKN1B, CEP120, MKLN1, ZNF597, OXR1, COPB2, ERICH3
